# tRNA wobble base cytosine methylation

Organism: Sus scrofa
Source: Gene Ontology annotations
Aspect: biological process
Evidence codes: IBA biological aspect of ancestor; IEA electronic annotation

The process in which the base of cytosine at position 34 in the anticodon of a tRNA is post-transcriptionally methylated at the C5 position.

Genes annotated directly (3):
- A0A5G2QJQ4: involved in, IBA
- NSUN3 (NOP2/Sun RNA methyltransferase 3): involved in, IBA; IEA
- NSUN2 (NOP2/Sun RNA methyltransferase 2): involved in, IBA

Identifier: GO:0002127
Synonyms: wobble position m5C biosynthesis
Parent terms: is a tRNA wobble cytosine modification; is a tRNA C5-cytosine methylation
